# cholesterol biosynthetic process via lathosterol (GO:0033490)

Organism: Homo sapiens
Source: miEAA, GO Annotations indirect mature

microRNAs (97):
hsa-miR-7114-3p, hsa-miR-4496, hsa-miR-4252, hsa-miR-130b-5p, hsa-miR-34a-5p, hsa-miR-1268a, hsa-miR-532-3p, hsa-miR-1260a, hsa-miR-4796-3p, hsa-miR-511-5p, hsa-miR-508-5p, hsa-miR-3911, hsa-miR-2276-5p, hsa-miR-99a-5p, hsa-miR-6128, hsa-miR-6501-3p, hsa-miR-6853-5p, hsa-miR-615-3p, hsa-miR-155-5p, hsa-miR-1301-3p, hsa-miR-510-3p, hsa-miR-583, hsa-miR-595, hsa-miR-711, hsa-miR-218-5p,
hsa-miR-6790-5p, hsa-miR-766-3p, hsa-miR-18a-3p, hsa-let-7b-5p, hsa-miR-100-3p, hsa-miR-410-3p, hsa-miR-200c-5p, hsa-miR-191-5p, hsa-miR-513c-3p, hsa-miR-495-3p, hsa-miR-661, hsa-miR-3916, hsa-miR-6833-3p, hsa-miR-124-3p, hsa-miR-6852-5p, hsa-miR-6720-5p, hsa-miR-7703, hsa-miR-451b, hsa-miR-3125, hsa-miR-550a-3p, hsa-miR-6780b-3p, hsa-miR-5196-5p, hsa-miR-3606-3p, hsa-miR-1224-3p, hsa-miR-205-5p,
hsa-miR-7705, hsa-miR-642a-5p, hsa-miR-5688, hsa-miR-513a-3p, hsa-miR-488-3p, hsa-miR-4753-3p, hsa-miR-4694-3p, hsa-miR-374b-3p, hsa-miR-484, hsa-miR-6854-5p, hsa-miR-520h, hsa-miR-6875-3p, hsa-miR-92a-3p, hsa-miR-4768-5p, hsa-miR-6849-3p, hsa-miR-486-3p, hsa-miR-7-5p, hsa-miR-4317, hsa-miR-4658, hsa-miR-6512-3p, hsa-miR-875-3p, hsa-miR-324-3p, hsa-miR-4659a-3p, hsa-miR-335-5p, hsa-miR-7156-3p,
hsa-miR-4793-3p, hsa-miR-6859-5p, hsa-miR-93-3p, hsa-miR-7-2-3p, hsa-miR-5047, hsa-miR-1180-5p, hsa-miR-4766-3p, hsa-miR-5093, hsa-miR-425-5p, hsa-miR-192-5p, hsa-miR-24-3p, hsa-miR-1299, hsa-miR-4747-5p, hsa-miR-520g-3p, hsa-miR-196a-3p, hsa-miR-3679-3p, hsa-miR-6892-3p, hsa-miR-1268b, hsa-miR-1260b, hsa-miR-215-5p, hsa-miR-7-1-3p, hsa-miR-4659b-3p
